stomach specific
Homo sapiens, miEAA, isomiRdb Tissue specific mature

microRNAs (2):
hsa-miR-10399-5p, hsa-miR-141-5p
